THRIL (Homo sapiens): relations recorded in curated interaction databases

THRIL interacts with TRIM25 (BioGRID) [PMID 29117863]; VIRMA (BioGRID) [PMID 29507755].